Gene list: positive regulation of immune response to tumor cell
Species: Homo sapiens
Database: Harmonizome dataset GO Biological Process Annotations
Description: Any process that activates or increases the frequency, rate, or extent of an immune response to tumor cell. (Gene Ontology, GO_0002839)
Link: http://amigo.geneontology.org/amigo/term/GO:0002839
Set type: biological process
Association: gene-biological process associations from curated gene annotations
Measurement: association by literature curation

Genes (8):
IL12A, HRG, CD226, HSPD1, CRTAM, PVR, NECTIN2, IL12B
